GO term: corticotropin-releasing hormone receptor activity
Species: Homo sapiens
Database: Gene Ontology annotations
Description: Combining with corticotropin-releasing hormone and transmitting the signal to initiate a change in cell activity.
Identifier: GO:0043404
Synonyms: adrenocorticotropin-releasing hormone receptor activity; corticotropin-releasing factor receptor activity; CRF receptor activity; CRH receptor activity
Parent terms: is a signaling receptor activity
Aspect: molecular function
Evidence codes: IBA biological aspect of ancestor

Genes annotated directly (2):
- CRHR1 (corticotropin releasing hormone receptor 1): enables, IBA
- CRHR2 (corticotropin releasing hormone receptor 2): enables, IBA
